Organism: Homo sapiens
Source: LncTarD

Positively regulated targets (1):
- Gª┴i1: Gastric cancer, ceRNA(miR-200a), cell viability(+);cell proliferation(+);cell migration(+);apoptosis process(-); PMID 33958720

Regulator (lncRNA or gene): PINK1-AS (PINK1 antisense RNA)
